Cell type: Cochleovestibular ganglion (CVG) cell, Periosteum
Species: Mus musculus
Database: CellMarker 2.0
Papers: Single-cell transcriptomic landscapes of the otic neuronal lineage at multiple early embryonic ages. Cell reports 2022 (PMID 35320729)
Tissue: Periosteum
Condition: normal

Marker genes (4):
- Insm1 (insulinoma-associated 1): experiment (PMID 35320729)
- Neurog1 (neurogenin 1): experiment (PMID 35320729)
- Neurod1 (neurogenic differentiation 1): experiment (PMID 35320729)
- Fgf10 (fibroblast growth factor 10): experiment (PMID 35320729)
